# SCF-dependent proteasomal ubiquitin-dependent protein catabolic process

Organism: Danio rerio
Source: ZFIN single-gene phenotypes, by affected structure or process
Aspect: biological process

The chemical reactions and pathways resulting in the breakdown of a protein or peptide by hydrolysis of its peptide bonds, initiated by the covalent attachment of ubiquitin, with ubiquitin-protein ligation catalyzed by an SCF (Skp1/Cul1/F-box protein) complex, and mediated by the proteasome.

Genes whose perturbation gives this phenotype (1):
- fbxl22 (F-box and leucine rich repeat protein 22): (decreased occurrence) WT + MO1-fbxl22 ZDB-PUB-120927-23

Identifier: GO:0031146
Synonyms: SCF-dependent proteasomal ubiquitin-dependent protein breakdown; SCF-dependent proteasomal ubiquitin-dependent protein catabolism; SCF-dependent proteasomal ubiquitin-dependent protein degradation
Parent terms: is a proteasome-mediated ubiquitin-dependent protein catabolic process
